Organism: Homo sapiens
Source: Enrichr library DisGeNET
Set type: genes associated with a disease
Resource: https://www.disgenet.org

Genes (9):
JPH3, BCHE, CDR3, NFATC2, CASP1, TRBV20OR9-2, APOE, NFATC4, WDTC1

Set: Severe dementia
